melanocyte-stimulating hormone receptor activity (GO:0004980)
Mus musculus, miEAA, GO Annotations indirect mature

microRNAs (17):
- mmu-miR-105
- mmu-miR-141-3p
- mmu-miR-150-5p
- mmu-miR-1964-5p
- mmu-miR-1971
- mmu-miR-1981-5p
- mmu-miR-200a-3p
- mmu-miR-291a-3p
- mmu-miR-294-3p
- mmu-miR-295-3p
- mmu-miR-302a-3p
- mmu-miR-302b-3p
- mmu-miR-302d-3p
- mmu-miR-3110-5p
- mmu-miR-5125
- mmu-miR-5127
- mmu-miR-664-3p
